response to L-glutamate
Bos taurus, Gene Ontology annotations

Any process that results in a change in state or activity of a cell or an organism (in terms of movement, secretion, enzyme production, gene expression, etc.) as a result of an L-glutamate stimulus.

Identifier: GO:1902065
Parent terms: is a response to amino acid; is a response to nitrogen compound; is a response to oxygen-containing compound
Aspect: biological process
Evidence codes: IEA electronic annotation

Genes annotated directly (1):
- TUBA1A (tubulin, alpha 1a): involved in, IEA
